# retinal drusen

Organism: Rattus norvegicus
Source: Alliance of Genome Resources disease annotations
Evidence codes: IEA electronic annotation

Colloid or hyaline bodies lying beneath the retinal pigment epithelium. They may occur either secondary to changes in the choroid that affect the pigment epithelium or as an autosomal dominant disorder of the retinal pigment epithelium.

Associated genes (1):
- Cfh (complement factor H): implicated via orthology, IEA based on CFH (Hsa)

Further genes annotated to more specific terms (1):
Efemp1

Identifier: DOID:2569
Parent terms: is a degeneration of macula and posterior pole; is a retinal degeneration
Child terms with annotated genes: Doyne honeycomb retinal dystrophy (1); basal laminar drusen (1)
